# X-linked immunodeficiency with magnesium defect, Epstein-Barr virus infection, and neoplasia

Organism: Xenopus tropicalis
Source: Alliance of Genome Resources disease annotations
Evidence codes: IEA electronic annotation

A T cell deficiency that is characterized by CD4 lymphopenia, severe chronic viral infections, and defective T-lymphocyte activation in males and has material basis in X-linked inheritance of mutations in the gene encoding magnesium transporter-1 (MAGT1).

Associated genes (1):
- magt1 (magnesium transporter 1): implicated via orthology, IEA based on MAGT1 (Hsa)

Identifier: DOID:0080319
Synonyms: XMEN
Parent terms: is a lymphoproliferative syndrome; is a X-linked recessive disease; is a disease of cellular proliferation; is a Epstein-Barr virus infectious disease; is a autoimmune disease; is a lymphopenia; is a combined T cell and B cell immunodeficiency
